# LIM domain binding

Organism: Xenopus tropicalis
Source: Gene Ontology annotations
Aspect: molecular function
Evidence codes: IEA electronic annotation; ISS sequence or structural similarity

Binding to a LIM domain (for Lin-11 Isl-1 Mec-3) of a protein, a domain with seven conserved cysteine residues and a histidine, that binds two zinc ions and acts as an interface for protein-protein interactions.

Genes annotated directly (2):
- ldb1 (LIM domain binding 1): enables, ISS; IEA
- ldb2 (LIM domain binding 2): enables, IEA

Identifier: GO:0030274
Parent terms: is a protein domain specific binding
